# BIOCARTA_TCRA_PATHWAY

Organism: Homo sapiens
Source: MSigDB 2026.2.Hs, BioCarta pathways

Lck and Fyn tyrosine kinases in initiation of TCR Activation. T cell activation is initiated by recognition of antigen by the T cell receptor (TCR) in the context of Class II MHC on an antigen-presenting cell. The T cell receptor contains multiple subunits and interacts with several factors to transduce antigen-stimulated T cell activation. One of the key steps that initiates receptor activation is the tyrosine phosphorylation of TCR subunits by the src family protein kinases Lck and Fyn. T cell receptor phosphorylated by Lck and Fyn recruits the ZAP-70 protein kinase to the receptor complex, which becomes activated and stimulates downstream pathways like the Map kinase cascade. The CD45 protein tyrosine phosphatase activates Lck and Fyn by dephosphorylating these proteins and is required for TCR activation. Association of the CD4 coreceptor with Lck may also be involved in Lck activation.

Members (14):
HLA-DRB1 CD3E CD247 LCK FYN PTPRC CD3D HLA-DRB5 CD3G HLA-DRB4 CD4 ZAP70 HLA-DRB3 HLA-DRA
